Organism: Mus musculus
Source: Gene Ontology annotations
Aspect: molecular function
Evidence codes: EXP inferred from experiment; IBA biological aspect of ancestor; IDA direct assay; IEA electronic annotation; IMP mutant phenotype; ISO sequence orthology; TAS traceable author statement

Genes annotated directly (7):
- Acy1: enables, EXP PMID:31587987; IEA; IBA; ISO
- Acy3: enables, IDA PMID:14656720; IDA PMID:23010594; IBA; IEA
- Aspa (aspartoacylase): enables, TAS PMID:10837925; IEA
- Cat (catalase): enables, IMP PMID:15178682
- Faah (fatty acid amide hydrolase): enables, IEA
- Pm20d1 (peptidase M20 domain containing 1): enables, IEA
- Pter (phosphotriesterase related): enables, IEA

GO term: aminoacylase activity
Catalysis of the reaction: an N-acyl-L-amino acid + H2O = a carboxylate + an L-amino acid.
Identifier: GO:0004046
Parent terms: is a hydrolase activity, acting on carbon-nitrogen (but not peptide) bonds, in linear amides
